Compound: PD229115
Species: Homo sapiens
Database: Probes & Drugs

Targets (11):
- DNAB: biochemical pActivity 4.53
- FTL (ferritin light chain): biochemical pActivity 4.25
- HTT (huntingtin): biochemical pActivity 4.95
- KMT2A (lysine methyltransferase 2A): biochemical pActivity 4.45
- MAPK1 (mitogen-activated protein kinase 1): biochemical pActivity 4.7
- MAPT (microtubule associated protein tau): biochemical pActivity 4.85
- MEN1 (menin 1): biochemical pActivity 4.45
- PKM (pyruvate kinase M1/2): biochemical pActivity 4.75
- RAD51 (RAD51 recombinase): biochemical pActivity 4.92
- RORC (RAR related orphan receptor C): biochemical pActivity 4.7
- TGR: biochemical pActivity 4.7
